# cisplatin

Organism: Homo sapiens
Source: miEAA, SM2miR mature

microRNAs (3):
hsa-miR-16-5p hsa-miR-150-5p hsa-miR-17-5p
